Organism: Mus musculus
Source: Enrichr library GeneSigDB
Set type: gene signatures transcribed from tables of published papers
Resource: https://pubmed.ncbi.nlm.nih.gov/22110038/

Genes (1652):
Pgcka1, Rgcc, Clmb, Exoc3l4, Inhca, 1600012H06Rik, Aoc1l2, Plet1, Cimip2c, 1700001F09Rik, Cfap90, Syce3, Tcp11x2, 1700010D01Rik, Ccdc172, 1700013H16Rik, H2bw2, 1700018B24Rik, 1700018F24Rik, 1700019A02Rik, Nat8f4, 1700020N15Rik, Cimip1, Ppp1r2-ps7, Fam229b,
Cfap161, Ndufb11b, 1700030C10Rik, Pradc1, 1700056E22Rik, 1700063H04Rik, Sertad4b, Dema1, Tcim, Hapstr1, Tma16, 1810055G02Rik, 1810062G17Rik, 2310009B15Rik, Fam219a, Cep57l1, 2410137M14Rik, Kifbp, Pdzph1, Cmss1, Arl14ep, Fsaf1, 2810416G20Rik, 3110001I22RIK, Pbld2,
Magea9, Arhgef26, 4632415L05Rik, Simc1, Ccer1, Zfp949, 4930433N12Rik, Wdr95, 4930449I24Rik, 4930486L24Rik, Ct55, 4930503E14Rik, Shtn1, 4930524J08Rik, 4930579C12Rik, Cabs1, Spdye4b, 4933415A04Rik, 4933428M09Rik, 5033430I15Rik, Dubr, Prxl2a, Fam241a, Smim48, 6430548M08Rik,
Trmt9b, Brk1, Ark2n, Mettl24, Clmp, Jcad, 9430038I01Rik, A430090L17Rik, Sp140l1, A830005F24Rik, AA986860, Aadac, Aass, Abca14, Abca5, Abcc3, Abcc5, Abcc8, Abhd2, Abhd3, Abhd6, Abra, Abt1, Abtb2, AC034099.1,
AC087891.2, AC102509.1, AC102786.2, AC102815.1, AC102902.2, AC107765.1, AC107868.1, AC115748.2, AC118010.1, AC121911.1, AC123838.1, AC123856.1, AC125090.3, AC125228.9, AC125382.1, AC126241.1, AC127230.1, AC130716.1, AC130839.1, AC131751.1, AC133094.9, AC134533.3, AC137525.2, AC139064.1, AC140234.1,
AC140336.1, AC140392.1, AC144861.1, AC151602.15, AC151834.1, AC152164.1, AC153506.1, AC153912.2, AC154200.2, AC154607.1, AC155941.1, AC158384.4, AC160982.2, AC160985.5, AC161053.1, AC161198.5, AC161410.1, AC164597.1, AC164612.1, AC165150.1, AC165367.1, AC165367.2, AC168061.1, AC168977.1, AC172746.1,
AC173705.1, AC174479.3, AC188458.2, Acadvl, Acan, Acbd7, Ace, Acer1, Ackr2, Ackr5, Acsbg1, Acsl6, Actn2, Adam25, Adam8, Adamts1, Adamts2, Adamts5, Adar, Adarb1, Adcy2, Adcy7, Adgrg6, Adgrl3, Adh4,
Adh7, Adipoq, Adora2b, Adra2a, AF067061, Aff4, Afp, Agap2, Agbl3, Agtr1a, Agxt, AI747699, AI836003, Ak7, Akap13, Akr1b1, Akr1b8, Akr1c12, Akr1c18, Akr1c19, AL596382.1, AL603745.1, AL606916.1, AL645471.1, AL645851.1,
AL669814.1, AL669969.1, AL691472.1, AL731731.1, Alas1, Alcam, Aldh1a2, Aldh1a3, Alg1, Alg13, Alk, Alox12e, Alox15, Alox5ap, Aloxe3, Als2, Amd-ps4, Amigo2, Amot, Ampd1, Ankk1, Ankrd13c, Ankrd22, Ankrd33b, Ano2,
Antxr1, Anxa10, ABP1, Ap1g1, Ap1s2, Apcdd1, Apln, Apoa2, Apol6, Apol7a, Apom, App, Aqp3, Areg, Arg2, Arhgef12, Arl13b, Arl15, Arl4d, Arl8b, Armc2, Arrdc5, Asb12, Asb4, Asgr2,
Asprv1, Ate1, Atf2, Atf3, Atf7ip2, Atl1, Atp12a, Atp13a4, Atp2b2, Atp6v1c2, Atpsckmt, Pramel3e, Avpi1, Axin2, B3galt4, B3galt5, Babam2, Baiap2, Bambi, Barx1, BC013712, BC016201, BC017612, BC020535, BC027231,
BC032203, BC051019, BC057022, BC061237, Bcas1, Bcl2l11, Bcl2l15, Bcl6, Bclaf1, Bcorl1, Bdkrb1, Bdnf, Best2, Bfsp2, Bglap3, Bhlhe23, Bicc1, Bin1, Bmp6, Bmper, Bmyc, Bpnt2, Brca2, Brdt, DBC1,
Btbd17, Btnl9, Bud13, Ric1, Sp140l2, C130073F10Rik, C1d, C1rb, Zfp951, C2cd2, C2cd2l, C2cd4b, C3, Gm10643, C330018D20Rik, Slc22a30, C87499, C8b, Ca3, CAAA01203447.1.8274.1, Cab39, Cachd1, Cacna1s, Calb1, Calca,
Calcr, Cand1, Capn3, Capn6, Ca6, Card11, Card6, Casp4, Casp8, Cbr3, Cbx1, Cbx4, Ccdc126, Ccdc15, Ccdc150, Ccdc70, Ccdc86, Ccdc89, Ccin, Ccl25, Ccl3, Ccn2, Ccnd2, Ccne2, Ccnjl,
Ccnl2, Ccno, Ccser1, Cd209f, Cd34, Cd3d, Cd52, Cd82, Cd96, Cdc42ep3, Cdca2, Cdh4, Cdk19, Cdkl5, Cdkn1c, Cdkn2b, Cdv3, Ceacam10, Ceacam19, Ceacam20, Cebpa, Ctf2, Cep41, Cers4, Cetn4,
Cfap52, Cfi, Cgnl1, Ch25h, Chchd7, Cherp, Chga, Chpt1, Chrm3, Chrna5, Chrna7, Chst1, Chst7, Cidea, Cilp2, Cirbp, Cited1, Cited2, Cited4, Clca1, Clcn5, Clip4, Cln8, Clp1, Clps,
Clstn2, Clu, Cmbl, Cmtm4, Cnga3, Cnnm4, Cnot3, Cntnap2, Coch, Col11a1, Col14a1, Col1a1, Col22a1, Col4a1, Col5a1, Col6a3, Col6a4, Colec12, Cotl1, Cox7b2, Cox8c, Cpa2, Cpb2, Cpeb2, Cpm,
Cpne5, Cpxm1, CR387995.2, Crct1, Creld2, Crhbp, Crhr2, Crispld2, Crkl, AIM1, Crygb, Crygc, Crygd, Cryge, Crygf, Csf2rb, Csn3, Csnk2a1, Csrnp1, Csrnp2, Csrnp3, Cst13, Cst7, CT009765.1, CT030687.1,
CT030728.1, CT030728.6, CT033756.2, CT485612.2, CT485612.3, CT867961.2, Ctr9, Ctrc, Ctsc, Ctsh, Ctxn3, CU062436.1, Cubn, Cwc25, Cx3cl1, Cxadr, Cyb561d2, Cyb5rl, Cybb, Cyct, Cyp11a1, Cyp1b1, Cyp26a1, Cyp2a4, Cyp2a5,
Cyp2j9, Cyp2s1, Cyp7b1, Cypt3, Cypt4, Cypt1, Cysltr2, Mtnap1, Atg14, Ilrun, Lyset, Spout1, Szrd1, Ssu2, Dab2, Dap, Dapk2, Dazl, Dbr1, Dcaf12l1, Dcbld1, Dcc, Dcdc2a, Ddhd1, Ddi2,
Ddit4l, Ddr2, Ddx21, Ddx27, Defa-ps1, Defa31, Defa17, Defa24, Defa26, Defb13, Dennd4c, Derl2, Dgat2, Dgkk, Dhh, Dhx33, Dio3, Dipk1a, Disc1, Dkk1, Dlgap1, Dlgap2, Dmbx1, Dmd, Dmgdh,
Dmkn, Dmrt2, Dmrtc1c2, Dnah5, Dnah7a, Dnai4, Dnajb14, Dnajb3, Dnajb6, Dnajb9, Dnajc1, Dnmt3a, Dnmt3l, Dock10, Dock4, Dock9, Dpf3, Dpm1, Dppa2, Dpysl5, Dr1, Dst, Usp17lb, Duoxa2, Dusp10,
Dusp2, Dusp26, Dusp28, Dxo, Dydc2, Dync1i1, Dync2i1, TCTE3, Dyrk4, Dysf, Tmem252, E2f3, Eaf2, Ear-ps9, Echdc2, Echdc3, Ecm2, Edn2, Eef1b2, Eef1d, Eepd1, Efhb, Efhd1, Efna5, Efnb1,
Efnb2, Egr1, Egr4, Ehhadh, Eif1ad, Eif1a, Eif4a3, Eif5b, Elavl3, Ell2, Eloa, Eloc, Emilin2, Emilin3, Enah, Endod1, Enpp1, Epc1, Ephb2, Ephb3, Epm2a, Ercc4, Erg, Ergic2, Ero1a,
Ero1b, Esf1, Esx1, Esyt3, Ethe1, Etv3, Exoc3, Exoc3l, Eya4, F2r, Mms22l, Fam107b, Fam117b, Fam131b, Fam151a, Fam162b, Fam171b, Fam174b, Fam3b, Fam53c, Farp1, Fbll1, Fbln2, Fbp1, Fbp2,
Fbxo15, Fbxo32, Fbxo33, Fbxo34, Fbxw26, Fcgr3, Fem1b, Fetub, Fgf1, Fgf13, Fgf15, Fgf18, Fgf20, Fgf5, Fhdc1, Fhit, Ficd, Fjx1, Fkbp6, Flnc, Flrt2, Flt1, Fmn1, Fos, Foxa2,
Foxd1, Foxg1, Foxk1, Fras1, Fsip1, Fst, Fstl5, Ftcd, Fthl17e, Fundc1, Fxyd4, Fxyd5, Fzd3, Gabra1, Gabrr1, Gadd45b, Gale, Galnt10, Galnt11, Gas6, Gata1, Gata2, Gata6, Gatd3a, Gbp9,
Gca, Gch1, Gchfr, Gemin7, Gfi1b, Gfra3, Gfra4, Gja5, Glcci1, Glce, Gle1, Glis1, Glrx2, Zfp997, Speer4a2, Drc1, Gm10674, Krtap2-20, Platr26, Pramel57, Msantd5f1, Obox7, Cstdc4, Gm5622, Eif1ad7,
Ccdc121rt3, Eddm13, Gm7247, Gm9758, Gm9802, Gng13, Gpa33, Gpat3, Gpatch2, Gpatch3, Gpbp1l1, Gpd1, Gpha2, Gpn2, Gpr119, Gpx2, Grb14, Grb2, Greb1l, Gria1, Grifin, Grm5, Grp, Grwd1, Gsdma,
Gsn, Gsta2, Gsta3, Gstk1, Gsto2, Gtf2a1l, Gtf2b, Gtf2h2, Gtsf1, Guca1a, Gzmn, H1f2, H1f6, H19, H2-DMb1, H2-Eb1, H2-K1, H2-L, H2-M2, H2-Oa, H2-Q10, H2-Q2, H2-Q4, H2-Q6, H2-Q7,
H2-Q8, H2-T10, H2-T22, H2-T23, H2bc1, H2bc27, H2bc3, H2bc4, H2bc18, H3c1, H4c9, Hal, Hand1, Hdc, Hecw2, Herc6, H2bc22, Hmga2, Hmgn3, Hmx1, Homer2, Hopx, Hormad1, Hoxb2, Hoxd1,
Hoxd13, Hpse, Hrh1, Hs2st1, Hs3st1, Hspa1a, Hspa4, Hspb3, Hydin, Iars1, Ica1l, Icam2, Id1, Id2, Id3, Id4, Ido2, Ier5, Ifi27, Ifng, Ift20, Ift70b, Igdcc3, Igf2, Igf2bp1,
Igfbp3, Igfbp7, Ighm, Igsf5, Il17f, Il1r2, Il33, Il1rl1, Il34, Il6ra, Inca1, Ino80, Inpp4b, Insc, Ints9, Intu, Ipmk, Iqcf5, Iqgap1, Irgm1, Irx1, Irx2, Ism1, Isoc2b, Itih5,
Itpr2, Itsn1, Jak1, Jam3, Jmjd1c, Josd2, Jun, Kalrn, Kcna1, Kcne1, Kcne3, Kcnk4, Kcnn2, Kctd8, Kdm2a, Khdrbs2, Klf17, Klhl11, Klk1, Klk1b27, Klk1b3, Klk1b5, Klra1, Krt18, Krt23,
Krt28, Krt5, Krt71, Krt75, Krt79, Krt8, Krtap6-5, Krtap4-13, Krtap5-4, Ksr1, Lactb, Lama3, Larp6, Lce1b, Lcn9, Ldaf1, Lef1, Leng1, Lgals1, Lgals3, Lgals4, Lgals9, Lgr4, Lhx2, Lhx5,
Lif, Limch1, Lime1, Lin7a, MGL1, Lman2l, Lmbr1l, Lmo4, Lmo7, Lmx1a, Lonp2, Lonrf3, Loricrin, Lpar1, Lratd1, Lrp6, Lrpap1, Lrrc17, Lrrc3b, Lrrc58, Lrrk2, Lrrn1, Lrrn4, Ltb, Ly6c2,
Ly6h, Ly6k, Lypd2, Lypd6, Lyzl4, M1ap, Mad2l1bp, Mafb, Mafk, Magee2, Magel2, Man1a, Man1a2, Marchf1, Marchf3, Mark2, Mars2, Marveld1, Mblac2, Mboat1, Mcm9, Med14, Mef2a, Megf11, Meis2,
Meox2, Metrnl, Mettl2, Mettl6, Mfap3l, Mfsd2a, Mgat4c, Mgll, Mgst2, Mib1, Micu1, Micu2, Mkrn1, Mlf1, Mllt6, Mmd2, Mmp17, Mir1893, Mir1982, Mir671, Mob1b, Morn2, Morn5, Mpc1, Mpc2,
Mpped1, Mrc2, Mrgprb1, Mrpl15, Mrpl33, Mrps11, Mrps26, Msln, Msra, Msx1, Msx2, Mtarc2, Mtss1, Muc13, Muc17, Mul1, Mx2, Mxd4, Mybpc3, Myc, Mycn, Myh1, Myh2, Myh3, Myh4,
Myh7, Myh8, Myl4, Mylip, Mylk, Mylk2, Myo18b, Myo1a, Myo1e, Myo5b, Myom3, Myot, NAT5, Naa30, Naalad2, Nags, Nat2, Nat8f2, Nav1, Nbl1, Nckap1l, Nckap5, Ncoa1, Ncoa3, Ndn,
Ndufb8, Nedd9, Nefh, Nefl, Nefm, Nelfa, Neto2, Nexn, Nfam1, Nfe2, Nfs1, Sapcd1, Nin, Ninj2, Nipal3, Nkd1, Nkd2, Nlrp4c, Nlrp4f, Nmb, Nmi, Nobox, Noc3l, Noct, Nod1,
Nodal, Nop14, Nphp4, Nphs1, Nptx2, Npy, Nr6a1, Nrap, Nrg1, Nrg4, Nrgn, Nrip1, Nrip3, Nrxn1, Nt5e, Nts, Nub1, Nudt12, Nudt16, Nup155, Nup54, Nxf2, Nxnl2, Oas1d, Oas1e,
Oas1f, Oaz2, Obox1, Olfm3, Or5g23, Or5ap2b, Olfr1169-ps1, Or10al4, Or6b3, Or1e1, Or1e30, Or1e1f, Or1p1, Or10a5, Or6c217, Or8b35, Or8b41, Or8g32, Or8b57, Oog1, Ormdl3, Os9, Otud3, Otud4, Otud6a,
Otud7a, Ovol1, P4ha2, Pabpc2, Pabpc6, Pacrgl, Pals1, Pank3, Pard3, Parm1, Pbp2, Pcdh17, Pcdh19, Pcdh8, Pcgf5, Pclo, Pcnx2, Pcolce2, Pcp4l1, Pcsk2, Pcsk5, Pdcd1, Pde10a, Pde2a, Pde4dip,
Pdgfrl, Pdha2, Pdia5, Pdlim3, Pdlim5, Pdzk1ip1, Pdzrn3, Pemt, Penk, Pex16, Pfn4, Pgm2l1, Pgm5, Phactr1, Phactr3, Phc1, Phc2, Phf11, Phlda1, Phldb2, Pif1, Pigl, Pign, Pih1d2, Pik3r3,
Pim2, Pip4k2a, Pitpna, Pitx1, Pkd2l1, Pkib, Plaat3, Plac8, Plagl1, Plat, Plaur, Plb1, Plcb1, Plcl1, Plekhb2, Plekhf1, Plekhm3, Pllp, Plxdc2, Plxna2, Plxna4, Plxnc1, Plxnd1, Pnliprp2, Pnp2,
Pole4, Popdc1, Popdc3, Porcn, Pou3f1, Pou4f3, Pphln1, Ppig, Ppp1r14c, Ppp1r3d, Ppp2r1b, Ppp2r2b, Ppp2r5a, Ppp2r5e, Ppp3ca, Ppp6r3, Pramex1, Pramel12, Pramel5, Pramel6, Pramel7, Prdm2, Prdm6, Prdx6, Prdx6b,
Prdx6-ps2, Prex2, Prickle1, Prkar2b, Prkch, Prkd1, Prkx, Procr, Prpsap1, Prss12, Prss23, Prss46, Prss50, Psd4, Psmb9, Psmd3, Ptbp2, Ptf1a, Ptgds, Ptger4, Ptgr1, Ptpn1, Ptpn13, Ptpn18, Ptprd,
Ptpre, Ptprg, Ptpro, Ptprz1, Pts, Purg, Pyy, Pzp2, Qpct, Qpctl, Rab11fip1, Rab20, Rab32, Rab38, Rab3b, Rab43, Rab8b, Rad9b, Rangap1, Raph1, Rarg, Rarres1, Rasal3, Rasgef1b, Rasgef1c,
Rassf8, Rassf9, Rbm15, Rbm25, Rbmx, Rbp1, Rc3h1, Rcan2, Rcsd1, Rdh1, Rdh9, Alyref2, Reln, Rexo1, Rfxap, Rgs10, Rgs2, Rhbdl3, Rhobtb1, Rhox13, Rhox2e, Rhox4e, Ric3, Rimbp2, Ripk3,
Ripor1, Rln1, Rmnd5a, Rnd1, Rnf128, Zfp26, Rnf19b, Rnf212, Rnf24, U6ATAC, Robo1, Robo3, Robo4, RP23-136C22.4, RP23-141N19.11, RP23-166N12.1, RP23-172P19.5, RP23-189G9.1, RP23-204L16.1, RP23-212C14.10, RP23-243E17.3, RP23-271B15.4, RP23-283M18.2, RP23-286D7.1, RP23-289L21.1,
RP23-290B5.9, RP23-302D20.1, RP23-309K20.1, RP23-311O20.2, RP23-33P17.7, RP23-342H16.5, RP23-351B24.4, RP23-358M10.3, RP23-381B19.2, RP23-381B19.3, RP23-3G8.1, RP23-401M24.5, RP23-419D6.5, RP23-430F24.3, RP23-53E2.3, RP23-57I15.6, RP23-59L23.1, RP23-65J9.1, RP23-75D10.1, RP23-78H18.2, RP23-84E16.1, RP23-99A5.4, RP24-155O13.2, RP24-175C20.1, RP24-325P20.3,
RP24-531M17.1, Rpl39l, Rplp0, Rrbp1, Rsph4a, Rspo1, Rxra, Rxrg, Rybp, Ryr3, S100a14, Saa1, Sac3d1, Sall4, Samd12, Samd8, Scamp1, Scgb3a1, Scin, Scml2, Scyl3, Sdc2, Sdf2l1, Sdhaf3, Sdr42e1,
Selenop, Sema4a, Sema7a, Senp5, Septin12, Septin4, Serpina3m, Serpinb1a, Serpinb1b, Serpinb6b, Sesn3, Setd6, Sf1, Sf3a1, Sfi1, Sfpq, Akap17b, Sftpd, Sgms2, Sh2d3c, Sh3bgrl2, Sh3kbp1, Sh3rf1, Shf, Shroom1,
Sigmar1, Skap1, Skor1, Slamf9, Slc16a10, Slc16a6, Slc1a1, Slc1a6, Slc23a3, Slc25a14, Slc25a31, Slc26a2, Slc26a4, Slc27a2, Slc34a2, Slc35b3, Slc35b4, Slc35d3, Slc35f1, Slc40a1, Slc43a3, Slc4a5, Slc4a9, Slc51a, Slc5a4b,
Slc6a12, Slc6a13, Slc6a8, Slc7a8, Slco1b2, Slco3a1, Slfn5, Slit3, Slpi, Smap2, Smarca2, Smoc2, Smpd3, Smpd4, Snai1, Snai2, Snai3, Snap29, Sncaip, Snf8, SNORA25, SNORA5, Snrk, Snw1, Snx18,
Snx5, Socs1, Socs7, Sox17, Sox18, Sp110, Spaca1, Spaca4, Spag16, Sparc, Spart, Spata2, Spdye4a, Speer4b, Speer4c1, Speer4cos, Spesp1, Spic, Spin2c, Spink2, Spmip8, Spns3, Spry2, Spry4, Spty2d1,
Spz1, Sqor, Srgn, Srm, Srrd, Srsf10, Ssh1, Ssh2, St3gal1, St8sia4, Stag3, Stam2, Stfa1, Stfa3, Sting1, Stk35, Stom, Ston2, Stox1, Stra8, Strip2, Stx18, Stxbp5, Sucla2, Sult1c1,
Sult4a1, Susd3, Svopl, Syce1, Sycp1, Syn2, Synpo2, Syt11, Sytl2, Tab3, Tac1, Tacr3, Tax1bp3, Tbc1d12, Tbc1d5, Tbpl1, Tbx2, Tbx21, Tceal3, Tcf7l1, Tfcp2, Tchh, Hc, Tcp11l2, Tdpoz1,
Tdrd7, Tdrd9, Tenm4, Tent5c, Tesc, Tesmin, Tex101, Tex12, Tex13b, Tex19.1, Tex19.2, Tfb2m, Tgfb1i1, Tgs1, Tgtp2, Thbs2, Thbs4, Them4, Thnsl2, Thpo, Thsd1, Thy1, Tiam2, Tigd2, Timp3, Tktl1,
Tle1, Tlr9, Tm4sf1, Tmbim6, Tmc1, Tmc5, Tmcc3, Tmed3, Tmeff2, Tmem119, Tmem128, Tmem130, Tmem132d, Tmem14c, Tmem158, Tmem178, Tmem63c, Tmem64, Tmprss11d, Tmsb15a, Tmtc2, Tmx4, Tnfrsf13b, Tnfrsf17, Tnni1,
Tnni2, Tnnt2, Tns1, Tob2, Tpo, Tppp3, Traf5, Trak2, Tram1l1, Trem2, Treml4, Trim44, Trim54, Trim55, Trim68, Trp53rkb, Trrap, Tsen2, Tsga8, Tspan1, Tspan18, Tspan2, Tspan6, Ttc39b, Ttc39c,
Ttll7, Tusc1, Twist1, Txlna, Ubash3b, Ubc, Uba1y, Ube2a, Ube2dnl1, Ube2h, Ube2o, Ube3d, Ubfd1, Ubtd2, Ugt1a1, Uhrf2, Uimc1, Ulk4, Unc5b, Unc93a, Uox, Upb1, Upf2, Usp17le, Usp17lc,
Usp26, Usp17la, Usp37, Usp45, Usp53, Vmn1r195, Vat1l, Vax2, Vcpip1, Vmn1r46, Vmn1r53, Vmn1r58, Vnn1, Vpreb3, Vps33a, Was, Wasf1, Wdfy4, Wdr27, Wdr64, Wdr77, Wfdc15a, Wt1, Xlr3a, Xlr4c,
Xlr5c, Xlr5e-ps, Xpo7, Yipf2, Zan, Zbbx, Zbtb7c, Reg1, Zc3h13, Zc3h4, Zc3h8, Zcchc12, Zcchc17, Zcwpw1, Zfand2a, Zfand5, Zfp111, Zfp217, Zfp352, Zfp353-ps, Zfp385a, Zfp386, Zfp389, Zfp422-ps, Zfp451,
Zfp473, Zfp516, Zfp560, Zfp599, Zfp622, Zfp677, Zfp69, Zfp707, Zfp772, Zfp809, Zhx3, Zic3, Zkscan1, Zmat1, Zmat4, Zfp106, Zfp296, Zfp428, Zfp507, Znhit3, Znrf2, Zp3, Zpbp2, Zscan4c, Zscan5b,
Zswim3

Set: 18614019-TableS4c
Study: PMID:18614019
